GO term: regulation of telomere maintenance via telomerase
Species: Xenopus laevis
Database: Gene Ontology annotations
Description: Any process that modulates the frequency, rate or extent of the addition of telomeric repeats by telomerase.
Identifier: GO:0032210
Parent terms: is a regulation of telomere maintenance via telomere lengthening; is a regulation of DNA biosynthetic process
Regulates: regulates telomere maintenance via telomerase
Aspect: biological process
Evidence codes: IEA electronic annotation

Genes annotated directly (1):
- atm.L (ATM serine/threonine kinase L homeolog): acts upstream of or within, IEA
